intracellular magnesium ion homeostasis
Drosophila melanogaster, Gene Ontology annotations

A homeostatic process involved in the maintenance of a steady state level of magnesium ions within a cell.

Identifier: GO:0010961
Synonyms: cellular magnesium ion homeostasis
Parent terms: is a magnesium ion homeostasis; is a intracellular monoatomic cation homeostasis
Aspect: biological process
Evidence codes: IDA direct assay; IMP mutant phenotype

Genes annotated directly (1):
- MME1 (Mitochondrial Magnesium Exporter 1): involved in, IDA PMID:26462626; IMP PMID:26462626
